Dppppp
Caenorhabditis elegans, WormBase anatomy annotations

Embryonic cell of pedigree Dppppp.

Identifier: WBbt:0006049
Parent terms: is a body wall muscle cell from D lineage; is a embryonic cell; is a DMR muscle

Genes expressed here (3):
- fkh-2 (Forkhead box protein fkh-2): WBPaper00004461
- hlh-1 (Myoblast determination protein 1 homolog): WBPaper00002044
- pha-1 (F-box domain-containing protein;FTH domain-containing protein): WBPaper00002047
